Organism: Homo sapiens
Source: miEAA, miRBase Seed family mature

microRNAs (1):
hsa-miR-4704-5p

microRNA set: ACACUAG
